Organism: Schizosaccharomyces pombe
Source: PomBase single-locus phenotype annotations

Genes whose perturbation gives this phenotype (1):
- rlc1 (myosin II regulatory light chain Rlc1): rlc1-SA (amino_acid_mutation, Not assayed or wild type, microscopy) PMID:19570908

Phenotype: decreased rate of actin filament-based movement
A cellular process phenotype observed in the vegetative growth phase of the life cycle in which the rate, or speed, of actin filament-based movement is decreased. Actin filament-based movement is the movement of organelles or other particles along actin filaments, or sliding of actin filaments past each other, mediated by motor proteins.
Identifier: FYPO:0005902
Synonyms: decreased rate of actin filament-based movement during vegetative growth; reduced rate of actin filament-based movement
Parent terms: is a abnormal actin filament-based movement
